GO term: regulation of transmembrane transport
Species: Pseudomonas aeruginosa PAO1
Database: Gene Ontology annotations
Description: Any process that modulates the frequency, rate or extent of the directed movement of a solute from one side of a membrane to the other.
Identifier: GO:0034762
Synonyms: regulation of membrane transport
Parent terms: is a regulation of cellular process; is a regulation of transport
Regulates: regulates transmembrane transport
Child terms with annotated genes: regulation of D-glucose transmembrane transport (1); regulation of transmembrane transporter activity (1); negative regulation of transmembrane transport (6); positive regulation of transmembrane transport (1); regulation of phosphate transmembrane transport (1)
Aspect: biological process
Evidence codes: IMP mutant phenotype

Genes annotated directly (1):
- mvfR (transcriptional regulator MvfR): involved in, IMP PMID:19497948

Further genes annotated to more specific terms (8):
- fmt (methionyl-tRNA formyltransferase)
- gltR (two-component response regulator GltR)
- mexR (multidrug resistance operon repressor MexR)
- nalC (transcriptional regulator)
- nalD (transcriptional regulator)
- PA2020 (transcriptional regulator)
- PA2491 (oxidoreductase)
- phoU (phosphate uptake regulatory protein PhoU)
